Organism: Mus musculus (genes given as human orthologs)
Source: Harmonizome dataset MPO Gene-Phenotype Associations
Set type: phenotype
Association: gene-phenotype associations from phenotyping studies of knockout mice
Measurement: association by various assays depending on phenotype

Genes (9):
- CDKAL1 (CDKAL1 threonylcarbamoyladenosine tRNA methylthiotransferase)
- KCNJ11 (potassium inwardly rectifying channel subfamily J member 11)
- DUSP1 (dual specificity phosphatase 1)
- TRPV1 (transient receptor potential cation channel subfamily V member 1)
- PPARD (peroxisome proliferator activated receptor delta)
- KLF3 (KLF transcription factor 3)
- NPC1 (NPC intracellular cholesterol transporter 1)
- NR2C2 (nuclear receptor subfamily 2 group C member 2)
- PRLR (prolactin receptor)

Set: decreased abdominal fat pad weight
less than average weight of the encapsulated adipose tissue in the abdomen (Mammalian Phenotype Ontology, MP_0009287)
Link: http://www.informatics.jax.org/searches/Phat.cgi?id=MP:0009287
